Disease: Hermansky-Pudlak syndrome 11
Species: Homo sapiens
Database: GenCC gene-disease validity submissions
Identifier: MONDO:0030903

Genes (1):
- BLOC1S5 (biogenesis of lysosomal organelles complex 1 subunit 5): moderate (autosomal recessive, Ambry Genetics); definitive (autosomal recessive, ClinGen) PMID:11912185 PMID:12923531; strong (autosomal recessive, Labcorp Genetics (formerly Invitae)) PMID:32565547 PMID:34058075; strong (autosomal recessive, PanelApp Australia) PMID:32565547
